# ascospore formation

Organism: Candida dubliniensis CD36
Source: Gene Ontology annotations
Aspect: biological process
Evidence codes: IEA electronic annotation

The process in which cells that are products of meiosis acquire the specialized features of ascospores. Ascospores are generally found in clusters of four or eight spores within a single mother cell, the ascus, and are characteristic of the ascomycete fungi (phylum Ascomycota).

Genes annotated directly: acts upstream of or within, IEA (6):
- CMD1 (calmodulin)
- IME2 (protein kinase)
- NTH1 (alpha,alpha-trehalase NTH1)
- PHHB (4a-hydroxytetrahydrobiopterin dehydratase)
- SSO2 (syntaxin)
- TPS1 (alpha,alpha-trehalose-phosphate synthase (UDP-forming) TPS1)

Further genes annotated to more specific terms (10):
- CD36_12670 (SNAP receptor)
- CD36_46130 (sorting nexin 1)
- SEC14 (phosphatidylinositol/phosphatidylcholine transfer protein)
- PGA4 (1,3-beta-glucanosyltransferase)
- HSE1 (ESCRT-0 subunit protein)
- VPS34 (phosphatidylinositol 3-kinase)
- SEC8 (exocyst subunit)
- VPS17 (retromer subunit)
- VPS27 (ESCRT-0 subunit protein)
- CDC10 (septin)

Identifier: GO:0030437
Synonyms: ascospore biosynthesis
Parent terms: is a reproductive process in single-celled organism; is a sexual sporulation resulting in formation of a cellular spore; is a cell development; is a meiotic cell cycle process
Child terms with annotated genes: ascospore-type prospore assembly (12); ascospore wall biogenesis (1)
